Organism: Homo sapiens
Source: Enrichr library Rummagene signatures
Set type: gene sets mined from supplementary tables of open-access papers
Resource: https://rummagene.com/

Labelled up (539):
CCDC9B, FOS, UBE2E3, GABRB1, MMP10, GPR37, FGF1, TAFA5, NPTXR, IGSF1, TM7SF2, TOX, AKR1C2, METTL25B, HCAR3, ADGRG1, S100A6, ZNF735, FBXO4, PCDHB8, EFEMP1, EDNRB, CXCL3, RAP1GAP2, ZNF703,
ADAMTS1, CMKLR1, SDK2, MMP13, SAA1, SAA2, PCDH7, PPARG, NCALD, MALL, LGR4, TINCR, TBC1D8, IFIT2, UNC5D, LAMA1, EMX2, HTRA3, HPR, IGFBP1, ITGB3, ARHGAP22, MCTP2, F11R, MAB21L2,
VWA5A, PGF, LBP, FABP3, EREG, SPON2, OLAH, TMEM158, ENC1, AFAP1L1, GRIA1, GASK1B, LCTL, CHODL, PPFIA4, STC2, PITX1, ITGB4, A4GALT, ASS1, ISLR, TXNIP, ANPEP, NTN1, PID1,
TMEM26, PTGES, DOK6, PIEZO2, CELSR1, DST, CRIP2, CACHD1, ABCG1, GRB14, RAI14, AFF2, ANXA10, SULF2, DRAM1, LGR5, CRABP1, SLC12A8, KRTAP1-1, ITGB8, BAALC, TK1, TNFAIP2, CSGALNACT1, DIPK2A,
FZD1, CCDC152, PWWP3B, CCDC186, PTGER2, HOXB2, SLC6A9, CXCL5, GGT5, SCG2, DLK1, TUBA4A, RGMB, EXTL1, CSDC2, IL6, THBD, SERPINE2, RGS5, SERPINA9, FOSB, ABI3BP, PDE3A, MYLIP, RGS2,
TAGLN3, TRAF1, ERRFI1, SCG5, MAMDC2, OLFML2A, KRT15, TMEM130, TIMP4, PLPPR3, ADAM19, HIVEP3, TRIM14, DAPK1, JUNB, CDC25B, NTN4, IL21R, IER2, CLDN1, CPZ, OLFML2B, COL27A1, OGFRL1, MCTP1,
SMURF2, TNFRSF21, BMP2, PCSK9, ITPR3, PLXNB3, PCDHGA10, KRTAP1-3, AKR1C3, MTSS1, MFAP4, ARHGAP28, DSG2, ATP1A2, PODNL1, ADHFE1, CEP290, CALHM2, IFI44L, CNTNAP1, CELF2, IGFBP5, SHANK1, MMP9, LHX8,
CSRP1, AKR1C1, SLC16A3, ID2, CDK18, PTPN22, NDRG1, SERPINE1, PRRX2, DERL3, TMEM108, COL6A3, ADAMTS15, MERTK, MOXD1, PALMD, NEFH, NPR3, EGR2, MME, BMERB1, CSRNP1, PCDHB13, TCIRG1, LHFPL2,
COL7A1, HP, GDF10, IFITM1, SP140L, DPP4, A2M, PODXL, FAM131B, KCNG1, ELN, IGFBP6, IL1B, SLITRK6, NLGN1, ATF3, BNC1, TCF21, OLFML3, SEMA7A, C1S, FXYD6, COL8A2, STMN2, VEGFA,
MTUS1, MCAM, FIBIN, CFH, CTHRC1, DYSF, ENPP1, ITGBL1, IL6R, PHETA2, ID1, STK32B, RCN3, NPTX1, SYNDIG1, PTGER4, CACNA2D3, VIT, MAP3K8, BST1, PTGIS, ABCC3, F3, ATF6, ARHGDIB,
UGCG, CCL20, SERPINB7, DLX1, PTGS1, CSRNP3, DLX2, MAN1C1, AK4, CADM1, EGR1, IGFBP3, MEIS1, ARRDC4, SPINT2, KCNE4, AQP9, LAMA2, GSTM1, SORCS2, ZIC3, CXCL2, MLPH, NRIP3, CLCA2,
BNIP3, PPARGC1A, ECHDC3, HMGA2, DRAXIN, NFKBIE, HES1, CYP1B1, OPHN1, CDCP1, GALNT6, PLSCR4, STRA6, G0S2, DLG1, HTATIP2, FGFBP3, PTPRB, COBLL1, SDC1, SPRY1, TNFRSF11B, LUM, HCAR2, TRIM58,
UPF3B, HBEGF, KIF21B, SAMD11, CPED1, CYP27A1, SLC22A23, CNTN4, HOXB3, BEX1, KRTAP1-5, HOXB4, IFITM3, SLFN12, GNG7, KRT19, RDH10, LYPD3, RASGRF2, PLA2G4A, CYP4F22, ANKRD34A, GSTM5, ZNF585A, GEM,
CNTN6, BOC, DAB2, CXCL1, ADAMTSL4, ESF1, TENT5A, DIO2, ACTC1, ANKRD1, LIMCH1, WNT7B, RBP1, ZNF486, LCP1, EEA1, TNFAIP3, SIPA1L2, S1PR3, CYP24A1, AKR1C4, HDAC9, SECTM1, HOXA3, LRRC15,
CFI, CXCL6, SGCD, L1CAM, PRICKLE1, CHST1, SERPINB2, PLAC9, NIBAN1, HSPA4L, CD274, POU2F2, LINGO2, SERPINA1, THRB, MAGI1, CLNS1A, ANO3, LIPE, EGR3, CRLF1, NOTCH3, COLEC10, OXTR, PCDHGB5,
APBA1, DKK1, SYT1, PRUNE2, ZEB1, CHAC1, AGRN, GDNF, GAL3ST3, CMPK2, SLC6A17, ITGA6, ZNF506, GPC6, KLF4, SLFN12L, RBM47, ZNF679, DACT1, MEGF10, PCDH18, THY1, WWC1, EFNA5, COL3A1,
ADAMTS6, SORL1, STEAP1B, AK4P3, NHSL1, ZNF503, PPP1R3C, CA12, FKBP11, PLA2G2A, RASD2, SDSL, TRANK1, TMOD2, NOG, ZNF585B, THBS1, SLC7A11, CTSK, PMS1, CLEC3B, NR4A1, SLC7A7, EYA4, KLF7,
SVEP1, MAFF, PDGFD, SUSD2, BTG2, ITIH5, UNC5B, PCDH17, GDF15, ANKLE1, ANK2, AHNAK2, CCDC85A, SNCA, STC1, CHST15, PDCD1LG2, TMEFF2, PBX1, DNAJC6, LRATD2, PPP1R14A, TRIL, ZNF488, CNN1,
BDKRB2, SLIT3, SLC19A3, LSAMP, DNAJC15, LAMC2, CHI3L1, CRHBP, NUPR1, EMILIN2, IFI30, RIPK4, IMMP2L, RAB3B, CDH6, CYP2S1, UCP2, PLPP3, COL18A1, FXYD6P3, FLT1, SLITRK5, GOLGA4, ZNF722, MEIS2,
PDGFRA, KRT7, DCN, NKX3-1, ROR2, MGMT, FGFR3, PCDHGB4, GAS1, TOX2, TCP11L2, SGIP1, WNT5B, CYBRD1, AGTR1, KRTAP1-4, MEST, LRRC17, MATN2, SLITRK1, SP140, SLC38A5, RFTN2, HSPB7, COMP,
ITGA2, PKDCC, BEX2, GREM2, SLC16A6, BCL2A1, ICAM1, HAND2, HAPLN3, POSTN, ID4, CAVIN2, MYBL1, GDF6, LOXL4, NKX6-1, PDE12, SAMD5, LRRC32, ENO2, TSPAN9, STEAP1, EPB41L3, SLC22A15, SLC7A8,
SORBS2, KCNK3, ST3GAL5, FHL1, ALPL, ANKH, NR4A3, PTPN3, HS3ST1, TSPAN11, CPEB1, SYT17, PAG1, LRRN1

Gene set: PMC5798892-41421 2017 3 MOESM7 ESM.xlsx-Veh KO Vs WT-Supplementary Table S2-1 Up- And Downregulated Genes In ATF6 Cells Relative To ATF6 Cells In The Presence Of Vehicle Early Passage
Study: PMC5798892
